Organism: Mus musculus
Source: Alliance of Genome Resources curated wild-type expression
Aspect: anatomical structure

Genes expressed here (7):
- Crabp1 (cellular retinoic acid binding protein I): (TS14, RNA in situ) PMID:1333403
- Crabp2 (cellular retinoic acid binding protein II): (TS14, RNA in situ) PMID:1333403
- Foxd3 (forkhead box D3): (TS14, RNA in situ) PMID:14651926
- Hoxb2 (homeobox B2): (TS14, RNA in situ) PMID:1685117
- Nhlh1 (nescient helix loop helix 1): (TS14, knock-in reporter) PMID:17004922
- Nhlh2 (nescient helix loop helix 2): (TS14, knock-in reporter) PMID:17004922
- Sox10 (SRY (sex determining region Y)-box 10): (TS14, RNA in situ) PMID:14651926

Structure: facio-acoustic neural crest
Identifier: EMAPA:16312
Parent terms: part of head mesenchyme derived from neural crest
